Organism: Homo sapiens
Source: Harmonizome dataset GO Biological Process Annotations 2023
Set type: biological process
Association: gene-biological process associations from curated gene annotations
Measurement: association by literature curation

Genes (8):
- CYP51A1 (cytochrome P450 family 51 subfamily A member 1)
- HMGCR (3-hydroxy-3-methylglutaryl-CoA reductase)
- IFNG (interferon gamma)
- IFNGR1 (interferon gamma receptor 1)
- LRPAP1 (LDL receptor related protein associated protein 1)
- MYOCD (myocardin)
- SRF (serum response factor)
- TNF (tumor necrosis factor)

Gene set: negative regulation of amyloid-beta clearance
Any process that stops, prevents or reduces the frequency, rate or extent of beta-amyloid clearance. (Gene Ontology, GO_1900222)
Link: http://amigo.geneontology.org/amigo/term/GO_1900222
